Gene set: MP_ABNORMAL_MULLERIAN_DUCT_MORPHOLOGY
Species: Mus musculus
Database: MSigDB 2026.2.Mm, Mammalian Phenotype Ontology
Description: any structural anomaly of the transient embryonic drainage tubes of the embryonic kidney (mesonephric tubules) that empty into the cloaca and in the female develop into the oviducts, uterus, and vagina
Exact source: MP:0003826

Members (47):
1700067K01Rik, 4933434E20Rik, Actn4, Adamts3, Adcy9, Amhr2, Anks6, Atp11a, Auts2, B9d2, Brd2, Cbx6, Cfap53, Chst11, Cir1, Cmip, Cpt2, Crim1, Dlg1, Ehbp1l1, Emx2, Flvcr2, Gas2l2, Greb1l, H13,
Kifbp, Lamc1, Lhfpl2, Morc2a, Myo9a, Npat, Nxn, Pax2, Pax8, Pdzk1, Rala, Rpgrip1l, Sh3pxd2a, Slc25a20, Tcf7l2, Tent5c, Traf6, Wnt4, Wnt7a, Wnt9b, Xpnpep1, Zmynd11
